Organism: Caenorhabditis elegans
Source: Gene Ontology annotations
Aspect: biological process
Evidence codes: IEA electronic annotation

Genes annotated directly (1):
- lis-1 (Lissencephaly-1 homolog): involved in, IEA

GO term: microtubule sliding
The movement of one microtubule along another microtubule.
Identifier: GO:0051012
Synonyms: microtubule translocation
Parent terms: is a microtubule-based movement
